microRNA set: LILRA2
Species: Homo sapiens
Database: miEAA, miRTarBase mature

microRNAs (82):
hsa-miR-106a-3p, hsa-miR-10a-5p, hsa-miR-10b-5p, hsa-miR-122-5p, hsa-miR-1267, hsa-miR-1304-3p, hsa-miR-130a-3p, hsa-miR-130b-3p, hsa-miR-1343-3p, hsa-miR-204-3p, hsa-miR-2115-5p, hsa-miR-25-3p, hsa-miR-301a-3p, hsa-miR-301b-3p, hsa-miR-3074-5p, hsa-miR-31-5p, hsa-miR-3135b, hsa-miR-3156-5p, hsa-miR-32-5p, hsa-miR-363-3p, hsa-miR-3652, hsa-miR-3664-5p, hsa-miR-3666, hsa-miR-367-3p, hsa-miR-367-5p,
hsa-miR-3689d, hsa-miR-377-5p, hsa-miR-3977, hsa-miR-4295, hsa-miR-4423-5p, hsa-miR-4430, hsa-miR-4433a-3p, hsa-miR-4537, hsa-miR-454-3p, hsa-miR-455-3p, hsa-miR-4646-5p, hsa-miR-4742-3p, hsa-miR-4747-5p, hsa-miR-4768-3p, hsa-miR-4772-3p, hsa-miR-4780, hsa-miR-4795-5p, hsa-miR-490-3p, hsa-miR-500a-3p, hsa-miR-504-3p, hsa-miR-506-5p, hsa-miR-516a-3p, hsa-miR-516b-3p, hsa-miR-5186, hsa-miR-5196-5p,
hsa-miR-5197-5p, hsa-miR-544b, hsa-miR-586, hsa-miR-6086, hsa-miR-623, hsa-miR-630, hsa-miR-649, hsa-miR-6499-3p, hsa-miR-6501-5p, hsa-miR-6516-5p, hsa-miR-6732-3p, hsa-miR-6736-3p, hsa-miR-6742-3p, hsa-miR-6780b-3p, hsa-miR-6783-3p, hsa-miR-6787-3p, hsa-miR-6809-5p, hsa-miR-6849-3p, hsa-miR-6851-5p, hsa-miR-6852-5p, hsa-miR-6890-3p, hsa-miR-7152-5p, hsa-miR-7162-3p, hsa-miR-7162-5p, hsa-miR-744-3p,
hsa-miR-7847-3p, hsa-miR-7851-3p, hsa-miR-892c-5p, hsa-miR-92a-3p, hsa-miR-92b-3p, hsa-miR-939-3p, hsa-miR-942-3p
